Organism: Mus musculus
Source: Mouse Genome Informatics, Mammalian Phenotype annotations of single-gene genotypes

Genes whose perturbation gives this phenotype (22):
- Fgf2 (fibroblast growth factor 2): Fgf2<tm1Doe>/Fgf2<tm1Doe> PMID:9461194
- Myh11 (myosin, heavy polypeptide 11, smooth muscle): Myh11<tm1.1Dmmz>/Myh11<tm1.1Dmmz> PMID:22511748
- Acta2 (actin alpha 2, smooth muscle, aorta): Acta2<tm1Rjs>/Acta2<tm1Rjs> PMID:11053242
- Asic2 (acid-sensing ion channel 2): Asic2<tm1Wsh>/Asic2<tm1Wsh> PMID:18296560; Asic2<tm1Wsh>/Asic2<+> PMID:18296560
- Kcna5 (potassium voltage-gated channel, shaker-related subfamily, member 5): Kcna5<tm1(Kcna1)Lndn>/Kcna5<tm1(Kcna1)Lndn> PMID:11481235
- Ncf1 (neutrophil cytosolic factor 1): Ncf1<tm1Shl>/Ncf1<tm1Shl> PMID:16357364
- Cav1 (caveolin 1, caveolae protein): Cav1<tm1Mls>/Cav1<tm1Mls> PMID:17098833; Cav1<tm1Mls>/Cav1<tm1Mls> PMID:18178722
- Arhgap18 (Rho GTPase activating protein 18): Arhgap18<tm1a(KOMP)Wtsi>/Arhgap18<tm1a(KOMP)Wtsi> PMID:28701309
- Ppp1r14a (protein phosphatase 1, regulatory inhibitor subunit 14A): Ppp1r14a<em1Gpt>/Ppp1r14a<em1Gpt> PMID:30948334; Ppp1r14a<em1Gpt>/Ppp1r14a<+> PMID:30948334
- Smtnl1 (smoothelin-like 1): Smtnl1<tm1Tajh>/Smtnl1<tm1Tajh> PMID:18310078
- Apex1 (apurinic/apyrimidinic endonuclease 1): Apex1<tm1Cur>/Apex1<+> PMID:15472121
- Or51e1 (olfactory receptor family 51 subfamily E member 1): Or51e1<tm1Jplu>/Or51e1<tm1Jplu> PMID:38507492
- Atp2b4 (ATPase, Ca++ transporting, plasma membrane 4): Atp2b4<tm1Ges>/Atp2b4<tm1Ges> PMID:15178683
- Adra1a (adrenergic receptor, alpha 1a): Adra1a<tm1Pcs>/Adra1a<tm1Pcs> PMID:12093905
- Stk39 (serine/threonine kinase 39): Stk39<tm2.1Arte>/Stk39<tm2.1Arte> PMID:25994507
- Il10 (interleukin 10): Il10<tm1Cgn>/Il10<tm1Cgn> PMID:10512928
- Adra1b (adrenergic receptor, alpha 1b): Adra1b<tm1Cta>/Adra1b<tm1Cta> PMID:15466664
- Mirc32: Mirc32<tm1Thbr>/Mirc32<tm1Thbr> PMID:19690389
- P2ry6 (pyrimidinergic receptor P2Y, G-protein coupled, 6): P2ry6<tm1.1Brob>/P2ry6<tm1.1Brob> PMID:18523137
- Ren1 (renin 1 structural): Ren1<tm1.2Sig>/Ren1<tm1.2Sig> PMID:19822797
- Smtn (smoothelin): Smtn<tm1Gve>/Smtn<tm1Gve> PMID:18678771; Smtn<tm2Gve>/Smtn<tm2Gve> PMID:18678771
- Arhgef12 (Rho guanine nucleotide exchange factor 12): Arhgef12<tm1Soff>/Arhgef12<tm1Soff> PMID:18084302

Phenotype: decreased vasoconstriction
reduced ability to constrict the nonstriated, involuntary muscle tissue of the blood vessels
Identifier: MP:0003026
Synonyms: decreased vascular smooth muscle contraction; reduced vascular smooth muscle contraction; reduced vasoconstriction
Parent terms: is a abnormal vasoconstriction; is a impaired smooth muscle contractility
